Organism: Homo sapiens
Source: miEAA, NPInter mature

microRNAs (68):
hsa-miR-100-5p, hsa-miR-124-3p, hsa-miR-1252-5p, hsa-miR-126-3p, hsa-miR-1267, hsa-miR-1276, hsa-miR-1301-3p, hsa-miR-1305, hsa-miR-145-3p, hsa-miR-183-3p, hsa-miR-186-3p, hsa-miR-2114-3p, hsa-miR-223-3p, hsa-miR-224-3p, hsa-miR-2278, hsa-miR-2355-5p, hsa-miR-27a-3p, hsa-miR-27b-3p, hsa-miR-29b-1-5p, hsa-miR-29b-2-5p, hsa-miR-3065-3p, hsa-miR-30a-3p, hsa-miR-30b-3p, hsa-miR-30c-1-3p, hsa-miR-30d-3p,
hsa-miR-30e-3p, hsa-miR-3120-3p, hsa-miR-3148, hsa-miR-3162-5p, hsa-miR-3166, hsa-miR-3180-3p, hsa-miR-323b-3p, hsa-miR-33a-3p, hsa-miR-340-3p, hsa-miR-374b-3p, hsa-miR-377-3p, hsa-miR-382-3p, hsa-miR-424-3p, hsa-miR-4259, hsa-miR-4267, hsa-miR-4307, hsa-miR-4314, hsa-miR-449a, hsa-miR-449b-3p, hsa-miR-498-5p, hsa-miR-513a-3p, hsa-miR-5195-3p, hsa-miR-520d-3p, hsa-miR-520g-3p, hsa-miR-520h,
hsa-miR-524-3p, hsa-miR-548k, hsa-miR-548p, hsa-miR-570-3p, hsa-miR-571, hsa-miR-616-3p, hsa-miR-617, hsa-miR-633, hsa-miR-641, hsa-miR-642a-5p, hsa-miR-655-3p, hsa-miR-659-3p, hsa-miR-7-1-3p, hsa-miR-7-2-3p, hsa-miR-875-3p, hsa-miR-9-3p, hsa-miR-944, hsa-miR-96-3p

microRNA set: JPH1
